actomyosin contractile ring sliding
Schizosaccharomyces pombe, PomBase single-locus phenotype annotations

A cellular process phenotype observed in the vegetative growth phase of the life cycle in which the maintenance of the mitotic actomyosin contractile ring in the correct location is abnormal.

Identifier: FYPO:0005289
Synonyms: abnormal maintenance of mitotic actomyosin contractile ring localization; actomyosin contractile ring sliding during vegetative growth
Parent terms: is a abnormal cytokinesis during vegetative growth; is a localization phenotype during vegetative growth

Genes whose perturbation gives this phenotype (8):
- cdc15 (F-BAR domain protein Cdc15): cdc15-core4A (amino_acid_mutation, Not assayed or wild type, microscopy) PMID:28784611; cdc15+ (wild_type, Knockdown, microscopy) PMID:36287824; cdc15-3A (amino_acid_mutation, Not assayed or wild type, microscopy) PMID:33357436
- duc1 (protein duc1): duc1delta (deletion, microscopy) PMID:39239853
- efr3 (protein efr3): efr3delta (deletion, microscopy) PMID:28784611
- imp2 (F-BAR domain protein Imp2): imp2-17A (amino_acid_mutation, Not assayed or wild type, microscopy) PMID:34402513; imp2delta (deletion, microscopy) PMID:36287824
- its3 (1-phosphatidylinositol-4-phosphate 5-kinase): its3-1 (amino_acid_mutation, Not assayed or wild type, microscopy) PMID:29975157
- pxl1 (paxillin-like protein Pxl1): pxl1delta (deletion, microscopy) PMID:26132084; pxl1+ (wild_type, Knockdown, microscopy) PMID:26132084
- rga7 (Rho-type GTPase-activating protein Rga7): rga7delta (deletion, microscopy) PMID:25977474
- sds23 (protein sds23): sds23delta (deletion, microscopy) PMID:31553675
